aminoacyl-tRNA synthetase multienzyme complex
Candida albicans SC5314, Gene Ontology annotations

A multienzyme complex found in all multicellular eukaryotes composed of eight proteins with aminoacyl-tRNA synthetase activities (abbreviated as: ArgRS, AspRS, GluProRS, GlnRS, IleRS, LeuRS, LysRS, MetRS where RS is the enzyme, preceded by the amino acid it uses as a substrate) as well as three non-synthetase proteins (p43, p38, and p18) with diverse functions. Several of these subunits are known dimers, so the total polypeptide count in the multisynthetase complex is at least fifteen. All of the enzymes in this assembly catalyze the same reaction, the covalent attachment of an amino acid to either the 2'- or 3'-hydroxyl of the 3'-terminal adenosine of tRNA, but using different substrates.

Identifier: GO:0017101
Synonyms: aminoacyl-tRNA synthetase complex; multisynthetase complex
Parent terms: is a intracellular protein-containing complex; is a catalytic complex
Aspect: cellular component
Evidence codes: IBA biological aspect of ancestor

Genes annotated directly (3):
- CAALFM_C703660CA (proline--tRNA ligase): part of, IBA
- DPS1-1 (aspartate--tRNA ligase): part of, IBA
- MES1 (methionine--tRNA ligase): part of, IBA
